# Early-onset spastic ataxia-myoclonic epilepsy-neuropathy syndrome ORPHA:313772

Organism: Homo sapiens
Source: Enrichr library Orphanet Augmented 2021
Set type: genes associated with a disease
Resource: http://www.orphadata.org/

Genes (101):
- ABCE1 (ATP binding cassette subfamily E member 1)
- AFG3L2 (AFG3 like matrix AAA peptidase subunit 2)
- AHCY (adenosylhomocysteinase)
- AIFM1 (apoptosis inducing factor mitochondria associated 1)
- AKAP1 (A-kinase anchoring protein 1)
- ATP5F1B (ATP synthase F1 subunit beta)
- BMS1 (BMS1 ribosome biogenesis factor)
- C1QBP (complement C1q binding protein)
- CANX (calnexin)
- CCDC47 (coiled-coil domain containing 47)
- CCT6A (chaperonin containing TCP1 subunit 6A)
- CCT8 (chaperonin containing TCP1 subunit 8)
- CHCHD3 (coiled-coil-helix-coiled-coil-helix domain containing 3)
- CKAP5 (cytoskeleton associated protein 5)
- CLUH (CLUH binding protein of NUMT mRNA)
- CSE1L (chromosome segregation 1 like)
- DARS2 (aspartyl-tRNA synthetase 2, mitochondrial)
- DDB1 (damage specific DNA binding protein 1)
- DDX1 (DEAD-box helicase 1)
- DLAT (dihydrolipoamide S-acetyltransferase)
- DLD (dihydrolipoamide dehydrogenase)
- EARS2 (glutamyl-tRNA synthetase 2, mitochondrial)
- ECPAS (Ecm29 proteasome adaptor and scaffold)
- EIF3A (eukaryotic translation initiation factor 3 subunit A)
- EIF3B (eukaryotic translation initiation factor 3 subunit B)
- EIF4G1 (eukaryotic translation initiation factor 4 gamma 1)
- ELAC2 (elaC ribonuclease Z 2)
- EPRS1 (glutamyl-prolyl-tRNA synthetase 1)
- ETF1 (eukaryotic translation termination factor 1)
- FARSB (phenylalanyl-tRNA synthetase subunit beta)
- FH (fumarate hydratase)
- FKBP4 (FKBP prolyl isomerase 4)
- GART (phosphoribosylglycinamide formyltransferase, phosphoribosylglycinamide synthetase, phosphoribosylaminoimidazole synthetase)
- GCN1 (GCN1 activator of EIF2AK4)
- GCSH (glycine cleavage system protein H)
- GEMIN5 (gem nuclear organelle associated protein 5)
- GFM1 (G elongation factor mitochondrial 1)
- GOT1 (glutamic-oxaloacetic transaminase 1)
- GOT2 (glutamic-oxaloacetic transaminase 2)
- GRSF1 (G-rich RNA sequence binding factor 1)
- GTPBP4 (GTP binding protein 4)
- HNRNPAB (heterogeneous nuclear ribonucleoprotein A/B)
- HSP90AB1 (heat shock protein 90 alpha family class B member 1)
- HSPA9 (heat shock protein family A (Hsp70) member 9)
- HSPD1 (heat shock protein family D (Hsp60) member 1)
- IARS1 (isoleucyl-tRNA synthetase 1)
- IARS2 (isoleucyl-tRNA synthetase 2, mitochondrial)
- IMMT (inner membrane mitochondrial protein)
- IPO5 (importin 5)
- IPO7 (importin 7)
- LARS1 (leucyl-tRNA synthetase 1)
- LARS2 (leucyl-tRNA synthetase 2, mitochondrial)
- LETM1 (leucine zipper and EF-hand containing transmembrane protein 1)
- LRPPRC (leucine rich pentatricopeptide repeat containing)
- MCM4 (minichromosome maintenance complex component 4)
- METAP2 (methionyl aminopeptidase 2)
- MLEC (malectin)
- MRPL19 (mitochondrial ribosomal protein L19)
- MRPL3 (mitochondrial ribosomal protein L3)
- MRPS27 (mitochondrial ribosomal protein S27)
- MRPS35 (mitochondrial ribosomal protein S35)
- MRPS9 (mitochondrial ribosomal protein S9)
- MTHFD1 (methylenetetrahydrofolate dehydrogenase, cyclohydrolase and formyltetrahydrofolate synthetase 1)
- MTIF2 (mitochondrial translational initiation factor 2)
- MTREX (Mtr4 exosome RNA helicase)
- NARS1 (asparaginyl-tRNA synthetase 1)
- NARS2 (asparaginyl-tRNA synthetase 2, mitochondrial)
- NAT10 (N-acetyltransferase 10)
- NDC1 (NDC1 transmembrane nucleoporin)
- NDUFS1 (NADH:ubiquinone oxidoreductase core subunit S1)
- NOP14 (NOP14 nucleolar protein)
- NPM1 (nucleophosmin 1)
- NSUN2 (NOP2/Sun RNA methyltransferase 2)
- OLA1 (Obg like ATPase 1)
- PA2G4 (proliferation-associated 2G4)
- PCCB (propionyl-CoA carboxylase subunit beta)
- PDCD11 (programmed cell death 11)
- PDHA1 (pyruvate dehydrogenase E1 subunit alpha 1)
- PDHX (pyruvate dehydrogenase complex component X)
- PSMD1 (proteasome 26S subunit, non-ATPase 1)
- PSMD14 (proteasome 26S subunit, non-ATPase 14)
- PUS7 (pseudouridine synthase 7)
- RAN (RAN, member RAS oncogene family)
- RARS1 (arginyl-tRNA synthetase 1)
- SELENOI (selenoprotein I)
- SERBP1 (SERPINE1 mRNA binding protein 1)
- SET (SET nuclear proto-oncogene)
- SSRP1 (structure specific recognition protein 1)
- STARD7 (StAR related lipid transfer domain containing 7)
- SUPT16H (SPT16 homolog, facilitates chromatin remodeling subunit)
- TARS1 (threonyl-tRNA synthetase 1)
- TOMM70 (translocase of outer mitochondrial membrane 70)
- TRAP1 (TNF receptor associated protein 1)
- TSR1 (TSR1 ribosome maturation factor)
- UBE3C (ubiquitin protein ligase E3C)
- UQCRC2 (ubiquinol-cytochrome c reductase core protein 2)
- VCP (valosin containing protein)
- VDAC1 (voltage dependent anion channel 1)
- WDR43 (WD repeat domain 43)
- WDR5 (WD repeat domain 5)
- XPO5 (exportin 5)
